Organism: Homo sapiens
Source: miEAA, miRWalk Organs mature

microRNAs (1):
- hsa-let-7d-5p

microRNA set: Endosomes
